Organism: Sus scrofa
Source: TISSUES (Jensen lab), experiments channel; confidence from 1 to 5 (part 1 of 2)
Aspect: BrendaTissueOBO

Genes annotated directly: confidence 1, Cardiac proteome (5529):
AARS1 SMAP1 ITGA2 DHX9 UIMC1 PKD2 FAM114A1 POLR2M PRKAB2 TMEM120B SNX21 SMPD1 KIF21A MRPS9 TIMM8B PMP2 ASCC2 HNRNPDL PHF6 TERF2IP ARSA ADAM17 LIPT2 PET100 NIF3L1
GALM STXBP1 RIOK1 MYO6 ARL2 THUMPD2 MYPN TOR1AIP2 MYLK RAB8A FCHSD2 DCHS1 TBX5 SEPSECS SUGT1 DRG1 ECHDC2 FBXO40 PRDX4 ATP6V1E1 YOD1 CISD2 COG5 PSMC1 RORA
DAPL1 SF3B3 CDC42BPG GNPAT SH3BGR SNX17 MED8 CLEC16A EIF3H ERAP1 NXF1 ZC3H13 C1H15orf61 OPTN INPPL1 PAICS TSN HIP1 ANXA7 SND1 SRSF5 ASCC3 SMPD2 CIAO2B SPECC1L
ARAP1 S100A8 EMC2 TMED5 CD109 SMARCC2 DCTN3 TENM3 LAMTOR3 DARS1 ATG5 LMAN2L ABCB6 GRB14 DDX46 RBM8A PSAP STK38 LYST CD2BP2 ARHGEF40 PPP1R3F NFKBIB MAGI1 CHERP
ENOPH1 CNOT9 TMEM201 C2CD2 NDUFA3 SLA-2 IGBP1 PTX3 DBH ERCC5 DCUN1D4 SLC6A4 LENG9 POLR1A TRADD PSIP1 MVB12B MTX2 PTBP2 PYROXD1 SUDS3 ERLEC1 CASP10 NUDT4 EPHX2
PGGT1B GTF2A2 TMEM223 STING1 FLRT3 PTGS1 TSPAN31 PCDH7 DHX58 STXBP4 PPP4R2 FBLN2 LMO7 GTPBP10 URM1 SCN7A THOC7 FRMD6 GAS7 NFKBIA STXBP3 HDAC6 TBC1D9B MRPS11 METTL14
PITHD1 ELMO2 LOC100736951 DDX18 ABCF2 GSK3A IPO11 ARG1 SRPK2 SDHD SARNP SSU72 MRPL40 TTC38 IARS1 EIF3L SHC1 REEP6 DYNC1LI2 WDR12 RPS24 LARGE1 A0A287B4H3_PIG UBFD1 APOD
TFIP11 FBH1 ADCY5 ND5 PSMB6 ELAPOR2 FUNDC1 TMEM109 TMEM186 GAB2 ARMC6 ARPC5L HSPG2 RSRC2 SWAP70 IFIT5 FILIP1L TPRG1L HLTF ZNF146 NCKAP1 MCAT FAH POLR2J RNASEH2A
BLOC1S6 SBDS PAIP1 MYO5A MAP2 CTR9 MID1 C6 F1RN91_PIG ARL1 GNL3L EIF2B3 EXOSC1 LOC110258087 C20orf27 RILPL1 HSPB8 DHODH PEX13 GPD1 RMND5A VPS37A PSME4 SMIM11 COQ4
SEC24A PFDN1 NCOA6 PARS2 ANPEP GFM2 ARHGAP45 MTMR9 CDK11 MED15 EIF4EBP2 PNPLA8 TIAL1 CXXC5 CIC RAB3IL1 RGPD4 LZTFL1 PPP2R5D CBX1 PTPA SERPINB6 WRNIP1 BPNT1 TAF1
CDK14 PTPRM TAF10 VAT1L POLR2D S100A14 GOSR2 OTUD6B CD68 CLTB LAMA4 CD48 SLC30A9 CASP6 STN1 LAGE3 MON1A FNDC3A RHOQ WASHC5 PHYKPL MOV10 CLPP SERPINF1 AGAP3
ASB2 VMA12 MAP3K7 MAPK9 PTPRA AP2B1 PIP5K1A UBE2D4 SMCR8 EIF5B PYM1 GFPT1 PUM1 SLC35B2 MYL10 ANO6 RNF207 HPRT1 LOC100157391 LAMP2 EHD1 DAG1 EXOC3 ATP4B MSRB1
SH3GL1 FRMD8 TRIP4 ARMC2 POLR1D LOC100155267 ATXN3 CASTOR1 RPS27L STK11 A0A287BDP1_PIG ARHGEF18 CHUK SMUG1 IREB2 SCARF1 SCAF4 DDB1 SRRT SDR39U1 RCHY1 VSIG4 HNRNPH2 DCTPP1 PAQR9
CAPN2 DNM2 VWA8 MRPL13 GTF3C1 MIER1 TMEM41B TET1 WDR82 RABAC1 DND1 RABL3 EMC9 RANBP9 RALA SORBS1 AGPAT3 TXNDC17 VPS9D1 FAM43A COLGALT1 GON7 RRM2B CALCOCO2 COL4A2
DIS3L2 PLEKHO2 KRT75 C11orf68 HMGN2 FIBP VAV1 GATD1 PIGN RFLNB OARD1 NDUFA1 SCAMP3 RBSN GUCY1A2 THUMPD1 ARHGAP35 ITGAV ITGA8 TF LMBRD2 GRB2 CHL1 NT5DC1 SF3A1
TTC28 NUP107 NFXL1 TAPT1 GBE1 PPP4R3A MTIF2 NTAN1 CENPF MBOAT2 EMC10 FIP1L1 RAP1A MRPL11 DVL2 TCEAL1 LOC100520401 TOR1AIP1 IGSF1 UBXN1 P4HA1 FAM32A RPIA THUMPD3 SLC25A21
MRE11 TJAP1 EPS8 ABI1 LIN7C SERPINA7 SEC31B BLOC1S2 APOM UBR4 NSDHL GHITM SEMA7A SP1 PPP1CC CCAR1 GSR IFI44 MICAL1 SLA-DQB1 LOC100523213 CINP RAE1 NFX1 F1RM58_PIG
CCNYL1 SNX15 EPB41 IGFBP7 NCAM1 LSM5 SH3D19 SRFBP1 KAT8 NDUFB2 ARHGEF11 ATP6V0D1 SIL1 LARP1 COL12A1 VEGFA ITGA10 NIPBL FN3KRP TERF2 RABL6 SETBP1 NCOR2 DNAJB14 EIF3J
MIGA2 ECH1 PACS1 PABPC1 DNAJC10 MRI1 EBF3 EMILIN1 THOC2 PTPRU B3GLCT GAR1 UBE2B NRAP WDR91 GATA4 CPSF3 TOMM40 DCAKD PRPF19 NCK2 CTPS1 STAT2 USP40 XIAP
ELMOD1 MFGE8 APOB PSMD3 CCDC146 SVIL CHD1L MYO18B ASB13 RXRG RPL21 EDC4 ACSL3 JPH2 TXN2 MSI1 TGFBR2 ATAD3A FANCD2 DENND2B CACNA2D1 FIS1 PLAT CERT1 RUVBL1
GALNT1 ACOX2 PPM1L ENO2 RDH14 SPTA1 LIMS1 CCSER2 SF3B1 EIF2S2 VPS13C RBBP6 ERICH2 MAGOH NUP37 AP4S1 CORIN FAM20B ZEB2 FYTTD1 GRIPAP1 TTI2 DIPK1B RGL2 PLPBP
TIMM10B PROB1 MBOAT7 COMMD2 TSPAN9 TEK PTGIS TECTA DPYD CUL2 ANTXR2 MYL5 IL16 RAB20 HSD17B4 BPNT2 UPRT PUM2 BCL7C ZW10 USHBP1 LYRM7 CAMSAP2 SLC8A2 TBX20
TOM1L1 TRMT1L ATIC A0A5G2R693_PIG FARSA CEP295 C2 LAD1 TXNRD2 PRNP EFNA1 FMOD DCUN1D3 SYF2 PPP1R9B RARS1 SERPINB1 THNSL2 CDK6 PTPRS NEK4 MYOF MAP1A CA4 RASIP1
OLFML2A KDM6A XPNPEP1 SDE2 ZBTB20 PCOLCE PPCDC MAPKAP1 ANK2 CCDC9B KIF16B PPP6C ENDOD1 MT3 RAB18 NARS1 UCHL1 RSC1A1 CCDC124 RGS10 DEK AP2A1 SUN1 RABGGTA DNAJC19
AGAP1 VPS4A AFM DOCK7 SNTB2 RIGI GAS6 LGALS9 RCN3 VPS11 ORC4 ADPRS CNPY3 PPP6R1 GTF2F1 TMOD2 AMIGO3 HIC1 ERBB2 CDC37 NAAA GTSE1 RALGAPA1 SRGAP2 TBC1D8B
UBE2Q1 SPATA20 WASHC1 BZW1 GNAS CCDC150 RNF113A DPP7 TXNIP RHPN2 LOC100625049 ERBIN ITGAL NKX2-5 EPHA4 UBE2I OSBPL8 A0A5G2RHI4_PIG NRP1 AAMP GTF3C5 ITSN2 NCBP1 CAPZA1 TPPP
ART3 NFYC FKBP2 CD14 GALNT4 PICK1 ELAC2 STT3A FUOM AHCYL1 GNS SLC4A7 DAB2 LYPLA1 PC INTS9 MSH3 CELF1 AACS DMAC1 CPSF6 RBBP4 ORMDL1 ZYX ATN1
LOC100739490 LOC100515837 SELENOO C18orf25 ATP4A SIAE TRIP6 RNF25 AP2A2 IFT27 RBM7 CTSA DERL1 MYBBP1A P3H4 WAPL ITGB2 CCDC28A PTPRK CDC73 PSMD8 SIRT2 MDK KHDRBS1 TRNT1
TGM3 ZCCHC8 NMI HAPLN3 SRSF4 RNASET2 GUF1 TRMT6 RCC2 NELFE AAAS TRIM3 TAB1 CGNL1 ELOF1 HMGXB4 JPT1 ULK3 FNBP1 ATXN1 FBLIM1 MLH1 UBLCP1 FAF2 THOP1
ARGLU1 FAM111A DCTN6 OSGEPL1 RNF115 VRK2 MARCHF5 RIPOR1 SUMO3 FRG1 RBM3 SMG9 SHE SRP54 PIN4 ZNFX1 PTPN1 TRMT10A ITM2C ACACA RIC3 CRELD2 BNIP1 A0A5G2QNQ5_PIG ATAD1
CLU SPAST BOLA1 NIPSNAP1 MMP20 DAZAP1 STXBP6 API5 EXD2 ALCAM PSME2 GSPT1 PGD THOC6 ZMYM4 ZNG1 ELP6 DNAJC1 MIX23 CDIPT AIG1 GAP43 APOBR LYZ LOC100519177
WDR48 HERC6 SGCD IFIT2 SMAP2 MKNK1 SPART REX1BD VAC14 HOOK3 RBM25 LRRC39 PGM2L1 SAFB GAMT LRRC47 ATPAF2 NOTCH4 PSAT1 CTNNB1 ARL6IP6 TXNRD3 OSBPL1A SYNE3 ZFAND2B
PAK4 DTD2 ENG STAU2 PIK3C3 DCAF7 STK24 EIF2S1 ZRANB2 PSMD5 RFC2 PLA2G4A AHCYL2 C1QC ANKIB1 GARS1 PAAF1 RELA SLC20A2 SMU1 KIF5A WBP2 PLCG1 PYURF HACL2
GLT8D2 BZW2 GATM ZNF318 SMAD5 PXDN THOC1 FKBP7 ARHGEF17 RMND1 RCCD1 USO1 ARFGAP2 ACTR2 PROCR PDAP1 SF3B4 ERO1A TBCE POLR2C MGP APEH PIK3C2B CRYZL1 ELANE
AP3S2 IGF2R TMEM115 GLE1 ERG HNMT CD276 MRPL14 YIPF5 LHFPL2 RCN2 LIX1L AIFM2 EIF2B2 TES ZEB1 ECHDC1 ERP44 RAB42 AKAP6 ABI2 RECK SELENON NT5C2 RPL14
FKBP3 CXorf56 FYB1 MDP1 PSMD11 EIF2D ILF2 SH3GLB2 PARP9 WARS1 TNPO2 HNRNPUL1 INTS11 C1orf21 PTPRJ CD55 EXOC1 L1CAM CYTH1 ENAH LIPE BIN3 NAXE BRD3 CPQ
ACBD3 MRPL20 FHOD1 RFC3 ITIH5 BDH2 RECQL AK4 ARHGEF7 TSC22D2 ACSF3 VAMP7 WDR74 BRK1 AZI2 RPS12 CHMP1A C2orf76 TMEM126A MSR1 RMDN3 TTC21B FMO1 WDR47 CEP85
MRPS35 NBR1 CCDC127 HOGA1 RRAS TTC1 ADSL RABGEF1 MICU1 NUDT13 URGCP BOD1 MARK2 EXOSC4 EPHA7 WDR37 ZC3H15 USP47 PBDC1 LOC100512195 PCYOX1 ZMYND8 RPL29 FAM78A COL5A1
SEC11C BORCS5 CENPV KPNA1 MYO1F ACTR3 TACC1 BRD2 CAB39 DYNLL1 SLC12A4 RAB3A NAPA IPO7 DCPH1 ALDH1L1 POGLUT3 SMPD4 SRPK3 TNIK RPS6KB2 ATOX1 AKAP11 GJA1 TCP11L1
MRPS18B COMMD6 BTNL9 MINPP1 FXR2 PFN2 COX7B RETN QRICH1 PCBD1 TXNRD1 BCAP29 TAF4 DEPTOR FCHSD1 GAPDHS UBAP1 EVI5 SNRPD1 XRCC6 ZBTB47 UBA3 ALOX5 CAVIN3 NUDT6
TRIM72 TOMM20 MTRF1 HDAC2 KDM1A SLC25A31 F10 CPOX AVEN SORT1 SLK TRMU C12orf65 ZNRD2 DAAM2 EIF1 RAP1GDS1 CREBBP GPD2 NME7 DDX60 ELP2 AAMDC DOK7 PTPRO
MRPL55 PLPP1 RRAD PLIN5 CWC22 KLHL22 STX5 NEURL4 DHX30 LAMTOR5 FREM2 NUBP1 F1SDC8_PIG SLC30A1 CYBC1 ATP6V1H HSPH1 XDH CCDC85A SPTBN1 CPN2 PSMB7 TALDO1 DHRS13 FAM120A
MARF1 SYNE2 ADI1 NKIRAS1 PTPRC FAM120B RRBP1 ITGB3 NCBP2 UQCC1 PARD3B OLFML3 LPP PDLIM3 MED14 PIGS IGF1R PCP4L1 BCL10 POGZ BAG5 PEX19 SEC24C WASL SLC33A1
VTI1B USP20 PTBP3 USP2 PEX5 PRCP GATA6 MORC3 ELF1 CDK3 SCRN3 SDCBP HEATR5B PSME3 LRRFIP1 CPNE1 ATP2B4 SMYD2 ABCB7 SNX2 RELL1 RAB11B LRCH3 SKIC2 VMP1
NACAD HSD17B12 GLT8D1 MAX DHRS7C TEP1 C7 RAB3D TMUB1 SHTN1 SSH3 PRKDC TPST1 YTHDC2 ALDH1A1 SF3A3 ICAM3 POLD3 UBE2Z MED4 SCAMP2 LAMTOR2 ARL6IP4 DAAM1 NEMF
PRDX5 RAB11FIP3 ADARB1 B4GAT1 PAK2 CUL1 MAP2K4 PIP4P1 RNF214 SLIT3 ZBTB22 LRCH1 TSC22D3 SLC25A29 NEU1 ASS1 NCF4 LCA5L SPTLC1 EBNA1BP2 HCCS HEATR5A MAPRE2 CALCRL TCIRG1
CDNF PRMT1 EFR3B STT3B SLC25A40 AK6 INIP VWF TECRL STMN1 RPS20 ATP5MK LRRFIP2 SMC4 ARCN1 NCLN PROC C2orf49 PSMA5 MORF4L1 CPN1 VPS50 AMPD3 NUP93 RPL13A
NUP160 KLC4 OTULIN NHERF1 RERG LOC100520329 RBM4B CNN2 SCAF1 CAMLG PNN SMCHD1 AS3MT ENPP2 A0A286ZS34_PIG KIF13A STXBP2 PRPF40B PRPF4 MRPS10 DCX GNG14 NOSTRIN MED25 MYO19
MIA3 DERA PDE5A FARP1 LYAR MZB1 HMGN4 ERCC3 PHACTR2 ERGIC2 VPS8 PHYHD1 WDR11 FGD5 TVP23C ATL3 ATG16L1 A0A5G2RNA6_PIG GLYCTK TSNAX PIK3R4 KRR1 ATP2B1 NMD3 LIG1
SNX3 IRF9 SPAG9 TPMT WDFY1 HABP2 GBP1 SLC4A3 PHKG1 ARHGAP4 PCBD2 PPP1R13B RAB31 OAS1 PECR ARPC3 NSRP1 SACS NECTIN3 KXD1 MGME1 RBM39 APOE AASDHPPT DNTTIP2
UBE2L3 RPL10L RNF11 GFM1 FNBP4 PIGU KCMF1 TGFBRAP1 SYMPK SMIM8 DPP9 WASF3 OGFOD1 SEC11A GABPB1 ELP5 CTNND1 PHF10 AKAP7 PIP4K2A C9 ATF7IP GKAP1 METTL16 MAPT
DDRGK1 NOL3 RMDN1 WASHC4 ATG3 PTS SAP30L CPLX1 RBFOX2 BIN1 PLEKHG3 IFITM1 COX7A2L SERPING1 EIF4A3 MTMR3 MIEF1 SBK2 RHAG PITPNM2 STX7 MINK1 TLNRD1 F5 FERMT1
LDHD EML5 LOC100522569 DOK1 PNKP LOC100626015 PFDN4 ALOX15 PRKD3 PRKN RAB27A IFI35 GEMIN6 CIAO1 CCDC93 DPM1 COL1A2 UBA5 MX2 ASRGL1 S100A9 PRPF31 PPP6R2 LNP1 RBPMS
ACSM5 DYNC1I1 FAM50A RRAGC MTCL1 RPP30 ISCU TWF1 DGKB KIF13B MICALL1 OXR1 YBX3 BUD23 TUBA8 ECE2 LRRK2 SLC25A25 KRAS SNF8 ANP32A A0A5G2QXZ6_PIG MPO A0A287BAP6_PIG CD63
MRPL46 PROX1 BSCL2 ADA ZC3HAV1 LCLAT1 WDR45 TRIM65 PIAS1 CRPPA MAP2K2 AGA MYO5C USP8 GFUS EXOSC2 COIL GGCT ADSS1 ABCA9 NID2 CPEB3 RPL24 SLA-6 PLOD3
PIN1 PURG HECTD1 ADCK5 SGF29 DDX42 PLD4 CDK5 BLNK MRPL42 HACD2 NFIX RETREG3 SUN2 SEPTIN9 SACK1G TMEM38A PTCD3 LIPA GNPDA1 PUSL1 CYTB TBCB PPP1CB ZFAND6
ZNF706 PPIL1 CCDC25 SEC62 TRAPPC8 UBE2O MATN4 CD59 WDR13 LSM2 HP1BP3 ATP6AP2 ATE1 BRMS1L CHD3 EIF3K ARHGEF12 RRAGA DCAF11 SLAIN2 C4H8orf33 TAOK1 HABP4 NEDD4 ATG12
TLK2 PPP1R3G C15orf40 TARS3 POLR3B FOXN2 VPS16 ZNF830 C15orf48 SLC44A2 KIAA1191 GOLIM4 CWC15 CAPNS1 CACNA2D2 SDC2 DDX21 HDAC7 MITF PRKD2 LDB1 MAP2K7 PRKAA1 RBPJ COX3
RGN TOE1 DLG2 RPL27A RNF40 ITGA1 SEC61B RUFY3 TUBGCP3 LOC100625180 MLLT11 BRI3BP AIMP1 CUTC CHCHD10 PRKCG NAA50 UBR3 NPTN ZHX2 TRIM47 UEVLD CHORDC1 SLC22A3 EDF1
THAP11 MEPCE GUSB ETHE1 CDK4 TIMP2 NUMBL TRIM68 FN3K EEF1E1 CPSF2 DOCK5 GLG1 PPP2R5A CREB1 CNNM3 DOCK4 LCP2 DYNC1H1 KHDC4 SYN1 AQR GNA12 TBC1D15 TNS1
CNOT11 MAP3K15 PPP2R5E XPO7 OSBPL9 USP13 MSH6 CYRIB CEND1 OGA GOLGA5 PTPN6 GPRC5C PM20D2 SERPINB8 ALG9 NADK2 SRPX RGS12 SLC27A3 TMX1 KCNJ4 NCALD PI16 HBZ
XPO4 A0A287BKE9_PIG NEK6 SMS ASB4 CNTFR SLC3A2 MCEE ZNF511 CD99L2 STARD7 MAP6 AEBP1 FOLH1B ABHD18 GID8 CYP27A1 STRN3 MRPS34 MB21D2 PPL SERAC1 TMSB15C GCDH EPM2AIP1
NQO1 AP1S2 IBA57 MTFMT LRRC59 ACP2 MPP7 MRPS6 RAI14 LRP12 GPX5 COMP SCAF11 NLRX1 STK26 PRR14 AKAP13 LRRC4B ANGPT1 CCDC22 TMEM205 PSMD13 LOC110256581 STBD1 QTRT1
MRPL16 RPS6KB1 TUSC3 CTTNBP2NL NRP2 NCOA5 ETF1 BID MEF2A DHTKD1 TSTD3 MRPL38 DHRS1 MYH13 MYBPC1 ZFYVE19 ARFGAP3 MTCH2 ARMC1 NIT1 RBP7 NIFK DNAJB1 CASQ1 HTRA2
CHMP2B TJP1 MAPK8IP3 GRHPR GART MRPL2 GIPC1 RNF2 THRAP3 SFT2D3 TRAPPC9 LOC100738822 MYO1B PAM16 LOC102162486 ATP1A4 TRIM59 NUP188 MAT2A DARS2 PPP1R7 ISCA2 CIDEA TMEM230 SLC44A1
PARVB TXLNG AGFG2 PCBP2 L2HGDH PPHLN1 PRPS1 GOLM2 EIF3M SIN3A KCNJ5 CEP112 PDPR RPL35 PRPF40A LIN7A MFF DOCK2 PPM1E EFEMP2 PARP1 AKAP8 SRI XRN1 CYRIA
EDEM1 ENDOG ENTPD1 ASH2L RBBP9 HYAL2 SUMF2 TIMM17B NUP50 PSMB4 CCDC43 CBLL1 LOC100517145 GRIA1 AP2M1 MVK UPF2 XYLB EXOSC3 PTGES3 OTUD7B ARIH2 EIF1AD TUBGCP2 DHRS7
PCMTD1 CARM1 VAT1 TBC1D5 APLP2 RPAP3 SERPIND1 NOAZFP ANKRD28 TRPT1 ANXA4 PBXIP1 MMAB GPX4 TEX264 SSB HARS2 NUCB1 UBA6 MRPL17 LGALS3 DPCD LOC100624077 C8orf82 SAFB2
SDC4 KANK3 RCC1 MRPL47 CDC42BPA PMF1 CMPK1 SCYL2 PARD3 AGFG1 FUCA2 THRA PGP RHOG CBR3 DDX1 MSH2 PRKAG2 APAF1 EXTL2 RBM14 STRN4 ACAA1 SGTA CNOT1
CCAR2 A0A5G2QKX6_PIG LAT2 PHF20L1 CXXC1 LOC100622590 SNX24 PPIL3 DIMT1 SLC16A7 RAD51AP2 CCNY ITSN1 MGAT2 ZNF326 HPF1 COPB2 RANBP6 GEMIN5 FLOT2 CCDC90B TIPRL CSTF2 TAF7 COQ5
SETD1A PPP1R10 RRP12 SPOUT1 MKRN2 PPP1R14B SIRT3 GRSF1 ANGPT2 FOXRED1 RAPGEF1 IVNS1ABP APOF DVL3 LIG3 REPS1 LMF2 STRAP CPNE2 COA4 HNRNPD CBR4 RAB3GAP2 TRIM4 GBF1
TAF15 PHF11 MRPL50 CORO1C VPS33A RAB28 CLSTN1 MPPED2 MRC1 GALNT2 RPL32 GPN1 PLCL1 UCHL3 AGPAT5 PITPNA PRXL2A TPP1 NAP1L1 KCTD10 ENTPD6 GGA3 LSS IRAG1 FGF1
SARAF SLC25A20 COX7A2 DKK3 UBAP2 TRIM2 NPG1 CBX3 ARL15 LSM7 MCM4 FGGY ABRAXAS1 WDR70 NSUN6 ADNP ENTREP1 MIF4GD GMPS NUDT17 ARL8B FTH1 ITGB4 MEA1 RAD17
TANC1 COL11A1 PIK3R1 PDXK PM20D1 ITPR3 XRCC1 SCN3A COPS9 F9 PPM1A TEAD1 WFDC1 MCUR1 MRPL44 COMMD9 FNDC3B DLGAP4 PALS2 ELOVL1 TRAPPC5 DCPS DNPEP KATNB1 NR2F2
NR2C2 LARP4B NISCH RBM12B ARPC4 TSC2 C19orf47 CEMIP2 TAF9B CEBPZOS CYBB TUT1 GAB1 POPDC2 PSMC2 KRT2 FKBP9 FMNL1 CAMSAP1 SLC16A1 CUL4B EIF2B5 C1QA CLN5 ANKLE2
TOMM40L NCF1 HMG20A TMCO6 PPAN INPP4B TANC2 ASNS CYB5B MON2 SFXN5 NUDT3 ALDH1L2 DDHD1 FRAS1 TACO1 VPS45 SUMF1 ABHD10 ATP1A3 CLCC1 UBP1 FKBP15 PLEKHA2 OLA1
ABCB10 PALS1 RUFY2 DHX15 KHSRP MRPL12 PLEKHA6 IFI30 TUBB4A FOXO1 K7GNK3_PIG LOC110258323 TMTC3 CMSS1 USP16 RSL1D1 CSF1R COPZ2 PHTF2 SKIC8 SLC29A1 ANKRD13A CHMP3 CLEC3B KIF3B
PMM2 A0A5G2R996_PIG CAMK2G SFXN1 LOC100738508 LRRN1 RBM5 GATAD2B UFL1 ARFGEF2 VBP1 RIT1 SLC9A6 F1RY71_PIG GNB5 PSMC3 GALK1 ME1 FRZB SEC22B POLD1 RPS3 WIPF1 MCCC2 MORF4L2
APOO SMG8 SBF2 M6PR STK39 AFDN FCGRT NUP42 WDR73 MYO9B ABHD16A ABLIM2 GPRC5B APBB1 WDR35 SEMA3C SRBD1 LSG1 IRF2BP1 PPP2CA DGKH IMPDH1 EHBP1L1 NUDT5 ACTR5
EIPR1 ACTB CNOT4 PIP4K2B DNAJC28 F1SHL4_PIG FHL2 RPA3 ANKRD50 NAA25 ATP6V1F NFAT5 BET1L SDC3 NDRG4 BAG3 TTC33 CDC37L1 LOX BECN1 NRDC ARHGAP24 NHEJ1 NPC1 HIGD2A
SPN GLMN RPL27 ASAP2 VPS29 LRRC14 CLYBL SRP68 ACE WDTC1 DPY19L1 FCN2 NKAP ARID1A GADD45GIP1 GMPPA NUB1 DNAJC17 QKI HUS1 H2AZ1 HDHD5 STK25 LIMD1 MNDA
PPP3CA ACTL6A PIGT RPA2 AMOTL2 AATF SLA-11 ZFYVE1 TRIP11 DCTN2 DYRK1A POLR3A KRT8 MYH14 KDSR ECM2 PPFIA1 APC STAT1 C9orf64 ADD1 MAP3K20 NUP214 STX10 MIOS
DTNBP1 SMYD5 AOX1 IGFBP5 SYNCRIP KLHL30 UCHL5 MTERF2 MLH3 GFPT2 HEBP2 LOC100519633 EIF6 YBX1 RFTN2 TTC5 RPL26L1 MAPK1IP1L FUS VPS36 PDK1 TIMM50 SPCS1 TMA16 MED11
EARS2 PFDN2 CHM ECHDC3 SLC35F6 TMED7 KANSL2 DGKK RAD23B HK2 NPEPL1 BPHL MLF2 NAA16 PAG1 CCDC9 SLC25A22 FCER1G FLNB GRWD1 MRPL22 GTF3C3 PRXL2B C4H1orf52 WIPF3
EIF3I CDV3 NOLC1 COX16 MRPL24 EWSR1 NDEL1 WDR20 PANK4 VRK1 BST1 SEPTIN5 SCAMP1 EMILIN2 NUP153 NUDCD3 TYW1 GRK5 FUBP1 POM121C ZMPSTE24 TBC1D17 DPY30 HBS1L SRP72
AIDA PCLO GGT5 C7orf50 CBR1 PLAA GTF2B KIF3C POFUT2 LOC100512926 SCG3 FAP GGACT NELFB CD180 SEPHS1 RBP1 RBMX MED18 TSFM SCARB1 PPP1R3A CNKSR3 PYROXD2 AARS2
LIMA1 RNF41 LPCAT4 DKC1 ATP5MF CHCHD5 DYSF OTUB1 ADD3 CNOT3 CTNNBL1 TAP1 LANCL2 ARHGDIB ILKAP EXOSC10 ATP23 PNPT1 CRTC1 ABCC9 CSNK2A1 LTN1 ATF7 PPP2CB PDE6D
GOLM1 TINAGL1 NPC2 PFDN5 FAU EDC3 CDK18 DNAJC2 PABPN1 RICTOR JTB HARS1 HSD17B8 ISLR SUGCT TPRKB ZNF598 TREX1 FBXO30 FNTA ARPC2 PPP1R3D CHID1 C5 MAST2
MEOX2 KCTD12 PIK3IP1 KPNA3 ZBTB17 PFKP SRSF11 TRARG1 FAM149B1 MGAM2 PEX3 TBC1D20 THRB LYSMD1 STRIP1 UBE2H DSG2 STOX1 GIT1 LOC100526209 SF3B6 GATAD2A ODR4 TNFAIP8 BAX
RFTN1 SMARCE1 MKRN1 LNPK MRTO4 NDUFAF7 JUP NHP2 PFDN6 METTL17 NCKAP5L NCOA3 LONP2 DNAAF5 KYAT3 DNAJC3 SCAF8 EXTL3 PLEKHF1 TXNDC15 NXN CASC3 GET1 ANKRD27 USP19
RAD23A ODF2 CTSZ AKAP9 ABHD4 LNPEP HSBP1 AFG1L ARHGEF6 CFAP20 RTN3 OGFOD2 EXOC5 IFT25 PLD1 MAIP1 FCHO2 HECA BCKDHB MACO1 PRKAG3 MINDY1 LOC100524144 STUB1 PNOC
RBFA IDE CNDP2 GFOD1 SRP19 KHNYN SGCA MRPL35 AVIL SCN5A ARAF GPHN SGPP1 PLP2 SETD7 USP25 LVRN RPRD2 F13B UPF3B PHF12 CD177 MRPL9 MTMR2 RHEB
SPON1 RAB11FIP5 DCTN5 DBNL TMEM106B GSPT2 DCTN4 CPEB4 TRIM63 HOMER1 RUVBL2 SLTM TRAPPC12 DIP2B USP28 DYNLT1 BCAT2 PAXBP1 NDUFS4 LSM6 MTHFD1 PLOD2 POLR2I NECTIN2 PCCA
SMTNL2 DYNC1I2 ATP6V1G2 SELENOF DAGLA LOC100525346 SDHAF2 ADAMTSL4 ISOC1 PSMA4 PAFAH1B1 KY MCU STX2 RBM22 TRIOBP LRRC1 DDX20 GPCPD1 PPP2R2A SESTD1 PPA2 PTP4A1 TRIM23 LETM1
LSM14B PRMT3 SNRPF PPP1R21 ITPA MRPS31 RRP8 MRPL53 PACSIN2 POLR1F COMMD3 EXOC2 DPH5 ZC2HC1A PANK2 DPP3 IPO9 GREB1L PCK2 RABEP2 ARHGAP5 MRAS SETX NMNAT1 PTGR1
BUB3 LIMS2 CEP70 LOC641352 CCDC170 TMSB10 DRAP1 OSBPL5 ZBP1 UFC1 SCPEP1 EIF2A KIAA1217 ZFYVE9 APPL2 DNAJB12 LOC110255221 IRAK1 RPTOR MATR3 XPA ACAD9 A0A5G2QK97_PIG USP4 SON
KTI12 CSNK1G3 EIF4E3 SPARC TMEM70 SEMA4C ANKRD2 PPM1B INTS6 NUDT12 VPS13D PALM CASKIN1 GATB RTN4IP1 C5orf51 ARHGAP25 PAIP2 MCT7 NANS MYOT POLR2F EPB42 CYB5R4 NUFIP2
HDGFL2 EIF1AY PPP1R12A FASN ALKBH7 RRP1B FAM171A1 GANAB SNAP23 ARHGEF9 SLC4A1AP PNPO PREB BCAP31 NUCKS1 MTM1 CLIC5 AIF1 ACBD6 ECPAS DLG1 HK3 ITGA11 TRIM52 VSTM4
POLR2A MTAP COL3A1 JCHAIN COMMD1 ASB11 C6H1orf50 SULF2 CYGB FBXO7 PLPP3 MTA3 TNRC6B MLXIP C4orf33 LPCAT1 GGPS1 CDC42 EIF2B1 RCSD1 SGCE ACOT4 ACSL6 EHBP1 ZNF384
XPO5 SQSTM1 FAM76B FUCA1 ARNT CDK2 CHCHD2 RPP38 RPL18A GRIP2 TAOK2 DPT TRAPPC13 SAMM50 ADAMTS1 RPF2 BAIAP2 RNF20 ZNF768 MAPRE3 PHAX TBC1D24 FOLR1 XPR1 VWA5A
TRDN AAK1 HGH1 INTS8 LOC100523624 REEP2 MRPS17 KIF1B ABI3BP IKBKB ZNF629 C6H1orf174 PEX16 UBR2 MGAT1 CTF1 MSTO1 PGM3 GSTO1 DDX3X SMAD3 CTSC ATL2 TRIM26 HMBS
NEK3 CMAS SH3GLB1 PA2G4 OSBP FCSK LAMTOR1 NOB1 PRKCD ATRX NIBAN1 GUCY1B1 MED12 PKP2 PITPNB DYNC2I2 RGS6 NACC1 DTD1 TECPR2 VAV2 MYCBP2 MPP1 MAVS FSD2
MRPL3 VIRMA FTL CALCOCO1 RAB14 CTDSPL2 FARSB GBA1 COL4A1 DTWD1 SNRPA1 SMPDL3A CTSH C5H12orf57 MRPL30 INTS14 CCDC102A ATXN2 I3LND9_PIG FMO2 PTDSS1 ZNF594 CHMP4C CTNNA3 SELENOP
PRKCE ASL PDIA2 LOC100737981 MFN2 RCOR1 ZNF24 RPL34 HYPK PEX6 HSPBP1 GRAMD2B NUDT18 SEC23B RPS29 ABCF3 LYVE1 SBF1 MED1 SH3RF1 MAPDA SRSF9 C8orf37 MAOA DDX27
COPS3 HDHD2 LPIN1 PCSK1N PDCD10 USP9X ABHD2 FUNDC2 COG4 SUZ12 MRPS26 PECAM1 POLDIP2 CCDC69 TBC1D1 DMAP1 PPA1 ARFGEF1 UNC45B PITRM1 CDK2AP1 ZNF787 OCRL CACNG6 ALG13
RRS1 EXOSC5 RAB23 SEC24B PJA2 NOP2 ABCB8 COG6 EPX AKT2 COX17 MRPS7 SECISBP2 CA3 CEP162 CMBL DZANK1 H2AC20 VPS13A DHX29 STRN C2H11orf58 WDR64 GCC2 MRRF
MMS19 PPME1 PDE4B SCAPER MRPL49 TWF2 TIMM29 PSMD4 NUBP2 ZCCHC24 ARPC1A SNRPE FASTKD5 ABHD6 VPS53 SUMO2 HAPLN1 FKBP8 PRPF18 FRRS1 TMX4 CDC42EP4 SYNPO2 TMA7 C4BPB
NF2 DMTN NCKAP1L VTN RNASEH1 GIGYF2 SSR3 EHHADH TEX10 RBBP7 USP10 HTATIP2 GSTA4 INTS13 NKIRAS2 UBE3C MBTPS2 RARS2 TRIAP1 TWSG1 RBMS1 FGF13 DNMT1 TMEM43 LMOD2
CDK17 AIP CD2AP INPP5D PPP2R1B PPP1R14A TFAM SEC24D ELF2 PJA1 SLA-DRB1 SMG7 DTNB LOC100157017 TSTD1 PTPN21 KLHL31 ECSIT HSPA12A BUD31 NELFA TRIM32 PDP2 SSR4 FKBP4
S100A12 HSPA13 PIGO TMEM245 DPP4 CNOT7 YLPM1 WDR26 OXNAD1 VASN RTKN IMMP1L PRRC2C ENPP1 LCP1 ZNF148 SLC12A2 MSL1 MTMR14 TSC22D4 SNX5 SCLY ZNF22 FBXO3 SLC25A5
KLC2 KLHDC10 SIRPA DNAJC21 PPP1R12B NDC1 PPIP5K2 AP1B1 SYNJ1 TXLNB INPP4A CARHSP1 IL36R TXNDC9 NRM VAMP2 DNAJB6 GPAA1 AMT RBM19 ATP8A1 URI1 TMLHE PSMD7 TBC1D13
CASP3 GTPBP8 SH3BGRL PHF23 ARRB2 CRYBG3 IFIT1 SEPTIN2 PTGFRN SAA2 COXFA4L2 PGLS SH3PXD2A KMT2D OR51F2 ACLY EEF2K APP MYOZ2 RBM24 ARF3 HMGCS1 CLPTM1 LUC7L SCFD2
HEMK2 CPXM2 RILPL2 MFAP2 LZIC CUL5 ADAM22 LUC7L3 TOMM6 AGRN RINT1 RPLP1 NTMT1 TLR2 PARVG PDIA5 C19orf25 CAPRIN1 SRSF12 MYCT1 NAGK RASA3 IL1RAP MRPL1 TNIP1
PPP1CA SNRNP27 PLCB1 UBE4B INTS1 ACTA2 PRKAG1 FETUB ABCA8 PDE3A CFL1 ARHGEF2 IGFALS INPP5A MRPL10 CPD RASAL2 SNTA1 ZNF232 TEX2 EVI5L HEXA UFSP2 RPS6KA6 THBS4
SFXN3 CPT1C TUBGCP4 SLU7 SNRPC HAGH RAF1 SREK1IP1 IRF3 PCNA ATP6V1D C2orf88 DNAJC11 CCZ1 ZSCAN4 HSD11B1 GLRX3 KPNA2 KLC1 BLOC1S1 NCOA1 MCFD2 GLYATL2 UROD F1STV2_PIG
FOCAD MICU2 FRMD5 DNM1 EML2 ELP3 RNLS LOC100521688 KIAA0930 TMEM38B PDK4 ACTR1A ANKRD46 SCARA5 RPS6KA3 SIPA1 RAB9B YIF1B LCN2 PDZD11 NSUN2 CDC26 MSH4 COPS5 CFAP298
POLR2H HNRNPUL2 RB1CC1 BOD1L1 CORO1A PRP4K ALAS1 HMGN3 CIBAR1 EMC4 PDCD4 SDHAF3 TRAP1 LACTB2 PSMG4 SDF2 ART4 ASB15 FEZ2 F8A1 SERPINE2 ATXN1L RAB35 VGLL4 NDRG1
MEMO1 TFCP2L1 NUDC SMC1A TATDN1 RASAL1 CTCF MMUT SRSF6 NAA15 LMCD1 COX15 TM9SF3 SGSH YEATS4 PYCR2 RALY CD5L SIRT4 C2CD2L ANKFY1 SIKE1 DMAC2L ADGRG1 RAB8B
BSG NSUN5 CSRNP1 VMA22 EEFSEC SNU13 CCDC47 CA8 NSFL1C MCCC1 YTHDF2 GALNT7 FKBP10 RAPGEF3 ACOT8 TXNDC12 IGFBP2 TASOR RPAP1 KSR1 DDX28 EEF1B2 MEF2D F1SF34_PIG TARBP2
AMBP HACD3 PSMD9 PLCD4 MEF2C SPTLC2 RAB5A TRMT61B F1SMF9_PIG IQSEC1 LIAS ITGB5 TMEM65 LAMB1 STAM2 GBA2 STAM SH3RF2 EMC7 HLA-DRA FPGT COMTD1 NQO2 FGF2 TANGO2
HIF1AN NDUFAF3 RAC2 ANGEL2 MTUS2 PRUNE1 SSRP1 ENPEP LGALSL CORO6 ENPP6 MGST3 SRSF2 IGDCC4 GLRX LOC100739080 ATP6 RND3 PIR KCNJ8 FES NPY USP7 EIF4E SIRT5
PLGRKT C2H11orf98 NECAP2 WBP11 MRPL28 MRPS21 HMCN2 WDR7 IAH1 TRABD SART1 B2M CRBN RPA1 ARPC1B TMEM263 UACA ACAD10 CCN2 NDUFB7 DNAJB8 TPD52 TTPAL STAT5A S100A4
RHOT1 RPS17 ASAH1 TCOF1 PPP3R1 RAB4B NAGPA CDC42EP2 TMEM259 KLHDC2 CAMK1D VCF1 CRMP1 UCK1 MSRB2 TOR1A C19orf53 EXOC7 C8B MX1 SASH1 FIG4 IRS1 ATP6V1C1 SEPTIN8
ADAM10 NCSTN F1SSK4_PIG BORCS7 PRKG1 GNL2 TNFSF11 ADGRE5 LOC100522401 PEPD ZER1 TNS2 PGRMC2 NUMB LENG8 ZC3H4 MAGOHB HMGB2 COL6A5 NAA10 NF1 ACOX1 DHX32 STX4 SLC25A44
PROS1 APBB2 CNPY2 GOPC PLCD1 LANCL1 CYB5R1 MFAP5 RPL11 PAOX DENND5A FBXW5 NT5C1A CHMP6 BACC1 MAPK8 FAM8A1 GMPR LHPP MTMR7 TIMP3 CWF19L1 SORBS3 PWP1 USP39
MRPL54 TTR GNPNAT1 NEFM CLIP1 PLXND1 SSBP1 NUP210 CRTC3 N4BP1 CERS2 TMEM9B PARP3 SLA-DQA SPG7 POLDIP3 PMVK SRRM2 MANF C9orf40 PURA RAB2A LMTK2 MYH8 PHETA2

Term: right atrium
The right atrium receives deoxygenated blood from the body through the vena cava and pumps it into the right ventricle which then sends it to the lungs.
Identifier: BTO:0001703
Parent terms: part of atrium
